Organism: Aspergillus nidulans FGSC A4
Source: Gene Ontology annotations
Aspect: molecular function
Evidence codes: IBA biological aspect of ancestor; IEA electronic annotation

Genes annotated directly (2):
- ANIA_10586 (ketopantoate reductase family protein): enables, IBA; IEA
- ANIA_02389 (ketopantoate reductase family protein): enables, IEA

GO term: 2-dehydropantoate 2-reductase activity
Catalysis of the reaction: (R)-pantoate + NADP+ = 2-dehydropantoate + H+ + NADPH.
Identifier: GO:0008677
Parent terms: is a oxidoreductase activity, acting on the CH-OH group of donors, NAD or NADP as acceptor
